Gene list: hypertriglyceridemia
Species: Homo sapiens
Database: Harmonizome dataset HPO Gene-Disease Associations
Description: A condition of elevated levels of TRIGLYCERIDES in the blood. (Experimental Factor Ontology, EFO_0004211)
Link: http://compbio.charite.de/hpoweb/showterm?id=HP:0002155
Set type: phenotype
Association: gene-phenotype associations by mapping disease genes to disease phenotypes
Measurement: association by data aggregation

Genes (30):
AGPAT2 ALMS1 APOC2 APOE BSCL2 CAV1 CAVIN1 CIDEC FECH GK JAG1 LCAT LMNA PHKA2 PHKG2 PLIN1 PNPLA2 POLD1 PPARG PPP1R3A PRF1 PSMB8 RAI1 SLC25A13 SMPD1
STX11 STXBP2 TTPA UNC13D XIAP
